Organism: Macaca mulatta
Source: Gene Ontology annotations
Aspect: biological process
Evidence codes: IEA electronic annotation

Genes annotated directly (1):
- TNIP3 (TNFAIP3 interacting protein 3): involved in, IEA

Further genes annotated to more specific terms (9):
- CD274 (CD274 molecule)
- CD300LF (CD300 molecule like family member f)
- IRF3 (interferon regulatory factor 3)
- PRKCE (protein kinase C epsilon)
- RAB11FIP2 (RAB11 family interacting protein 2)
- TICAM1 (TIR domain containing adaptor molecule 1)
- TICAM2 (TIR domain containing adaptor molecule 2)
- TLR4 (toll like receptor 4)
- TLR6 (toll like receptor 6)

GO term: MyD88-independent toll-like receptor signaling pathway
A toll-like receptor signaling pathway not relying on the MyD88 adaptor molecule. Toll-like receptors directly bind pattern motifs from a variety of microbial sources to initiate innate an immune response.
Identifier: GO:0002756
Synonyms: MyD88-independent TLR signaling pathway; MyD88-independent toll-like receptor signalling pathway
Parent terms: is a toll-like receptor signaling pathway
Child terms with annotated genes: TRIF-dependent toll-like receptor signaling pathway (7); TRAM-dependent toll-like receptor signaling pathway (2)
